Transcription factor: MNT (MAX network transcriptional repressor)
Organism: Homo sapiens
Source: TFLink, small- and large-scale evidence (part 2 of 4)

Targets, continued:
EFCAB6, EFCAB7, EFEMP1, EFEMP2, EFHB, EFHC1, EFHD1, EFHD2, EFL1, EFNA1, EFNA3, EFNA4, EFNA5, EFNB1, EFNB2, EFNB3, EFR3A, EFR3B, EFTUD2, EGFL7, EGFL8, EGLN2, EGLN3, EGR1, EGR2,
EGR3, EGR4, EHBP1, EHBP1L1, EHD1, EHD4, EHHADH, EHMT1, EHMT2, EI24, EID1, EID2, EID2B, EIF1, EIF1AD, EIF1AX, EIF1AY, EIF1B, EIF2A, EIF2AK1, EIF2AK2, EIF2AK3, EIF2AK4, EIF2B1, EIF2B2,
EIF2B3, EIF2B4, EIF2B5, EIF2D, EIF2S1, EIF2S2, EIF2S3, EIF3A, EIF3B, EIF3D, EIF3E, EIF3F, EIF3G, EIF3H, EIF3I, EIF3J, EIF3K, EIF3L, EIF3M, EIF4A1, EIF4A2, EIF4A3, EIF4B, EIF4E, EIF4E1B,
EIF4E2, EIF4E3, EIF4EBP1, EIF4EBP2, EIF4EBP3, EIF4ENIF1, EIF4G1, EIF4G2, EIF4G3, EIF4H, EIF5, EIF5A, EIF5A2, EIF5B, EIF6, EIPR1, ELAC2, ELAPOR1, ELAPOR2, ELAVL1, ELAVL3, ELF1, ELF2, ELF5, ELK1,
ELK4, ELL, ELL2, ELL3, ELMO3, ELMOD2, ELMOD3, ELOA, ELOB, ELOC, ELOF1, ELOVL1, ELOVL3, ELOVL5, ELOVL6, ELP1, ELP2, ELP3, ELP4, ELP5, ELP6, EMC1, EMC10, EMC2, EMC3,
EMC4, EMC6, EMC7, EMC8, EMC9, EMD, EME1, EME2, EMG1, EMID1, EML1, EML2, EML3, EML4, EML5, EML6, EMP1, EMP2, EMP3, EMSY, EN1, EN2, ENAH, ENAM, ENC1,
ENDOD1, ENDOG, ENDOV, ENGASE, ENHO, ENKD1, ENKUR, ENO1, ENO3, ENO4, ENOPH1, ENOX1, ENOX2, ENPP3, ENPP4, ENPP5, ENPP6, ENSA, ENTPD4, ENTPD5, ENTPD6, ENTPD7, ENTPD8, ENTR1, ENTREP1,
ENTREP3, ENY2, EOGT, EOLA1, EOLA2, EP300, EP400, EP400P1, EPB41, EPB41L1, EPB41L2, EPB41L4A, EPB41L4B, EPB41L5, EPB42, EPC1, EPC2, EPCAM, EPG5, EPHA2, EPHA3, EPHA6, EPHB1, EPHB3, EPHB4,
EPHX1, EPM2A, EPM2AIP1, EPN1, EPN2, EPN3, EPOP, EPOR, EPRS1, EPS15L1, EPS8, EPS8L1, EPS8L2, EPS8L3, EPX, ERAL1, ERAP1, ERAP2, ERBB2, ERBB3, ERBIN, ERC1, ERCC1, ERCC2, ERCC3,
ERCC4, ERCC5, ERCC6, ERCC6L, ERCC6L2, ERCC8, ERF, ERG28, ERGIC1, ERGIC2, ERGIC3, ERH, ERI1, ERI2, ERI3, ERICH1, ERICH6, ERICH6B, ERLEC1, ERLIN1, ERLIN2, ERLN, ERMAP, ERMARD, ERMP1,
ERO1A, ERO1B, ERP29, ERP44, ERRFI1, ERV3-1, ERVFRD-1, ERVK3-1, ERVV-2, ESCO1, ESCO2, ESD, ESF1, ESPL1, ESPN, ESPNL, ESR2, ESRP1, ESRP2, ESRRA, ESRRB, ESS2, ESYT1, ESYT2, ESYT3,
ETAA1, ETF1, ETFA, ETFB, ETFBKMT, ETFDH, ETFRF1, ETHE1, ETNK1, ETNK2, ETNPPL, ETS2, ETV1, ETV2, ETV3, ETV4, ETV5, ETV6, EVA1B, EVA1C, EVI5, EVI5L, EVL, EVPL, EVPLL,
EWSR1, EXD1, EXD2, EXD3, EXO1, EXO5, EXOC1, EXOC2, EXOC3, EXOC3L1, EXOC3L2, EXOC3L4, EXOC4, EXOC5, EXOC6B, EXOC7, EXOC8, EXOG, EXOSC1, EXOSC10, EXOSC2, EXOSC3, EXOSC4, EXOSC5, EXOSC6,
EXOSC7, EXOSC8, EXOSC9, EXPH5, EXT1, EXT2, EXTL1, EXTL2, EXTL3, EYA2, EYA3, EZH1, EZH2, EZHIP, EZR, F11R, F12, F2RL1, F2RL3, F3, F7, F8, FA2H, FAABTP, FAAH,
FAAH2, FAAP100, FAAP20, FAAP24, FABP3, FABP5, FABP6, FADD, FADS1, FADS2, FADS3, FAF1, FAF2, FAH, FAHD1, FAHD2A, FAIM, FAM107B, FAM110A, FAM110C, FAM111A, FAM114A2, FAM117A, FAM117B, FAM120A,
FAM120AOS, FAM120B, FAM124A, FAM124B, FAM131A, FAM131C, FAM133B, FAM135A, FAM13A, FAM149A, FAM149B1, FAM151B, FAM153A, FAM156A, FAM161A, FAM161B, FAM162A, FAM167A, FAM168A, FAM168B, FAM171B, FAM174A, FAM174B, FAM174C, FAM177A1,
FAM178B, FAM182B, FAM184A, FAM184B, FAM185A, FAM187A, FAM193A, FAM193B, FAM199X, FAM204A, FAM20B, FAM20C, FAM216A, FAM217B, FAM218A, FAM219A, FAM219B, FAM220A, FAM222A, FAM222B, FAM227A, FAM227B, FAM228B, FAM229B, FAM234A,
FAM234B, FAM241A, FAM241B, FAM24B, FAM32A, FAM3A, FAM3C, FAM43A, FAM47E, FAM50A, FAM50B, FAM53A, FAM53B, FAM53C, FAM76A, FAM76B, FAM78A, FAM78B, FAM81A, FAM81B, FAM86B2, FAM86C1P, FAM89B, FAM8A1, FAM90A1,
FAM91A1, FAN1, FANCA, FANCB, FANCC, FANCD2, FANCE, FANCG, FANCI, FANCL, FANCM, FANK1, FAR1, FARP1, FARP2, FARS2, FARSA, FARSB, FASN, FASTK, FASTKD1, FASTKD2, FASTKD3, FASTKD4, FASTKD5,
FAT2, FAT4, FAU, FAXDC2, FBF1, FBH1, FBL, FBLN1, FBRS, FBRSL1, FBXL12, FBXL13, FBXL14, FBXL15, FBXL16, FBXL17, FBXL18, FBXL19, FBXL2, FBXL20, FBXL5, FBXL6, FBXL8, FBXL9P, FBXO15,
FBXO16, FBXO2, FBXO21, FBXO22, FBXO24, FBXO25, FBXO27, FBXO28, FBXO30, FBXO31, FBXO32, FBXO33, FBXO34, FBXO36, FBXO38, FBXO4, FBXO41, FBXO42, FBXO43, FBXO44, FBXO45, FBXO46, FBXO47, FBXO48, FBXO5,
FBXO6, FBXO7, FBXO8, FBXO9, FBXW11, FBXW2, FBXW4, FBXW5, FBXW7, FBXW8, FBXW9, FCF1, FCGR2A, FCHO1, FCHO2, FCHSD2, FCRLA, FCSK, FDFT1, FDPS, FDX1, FDX2, FDXACB1, FDXR, FECH,
FEM1A, FEM1B, FEM1C, FEN1, FER, FERMT1, FERMT2, FERMT3, FERRY3, FES, FEV, FGD2, FGD4, FGD6, FGF11, FGF13, FGF18, FGF22, FGF5, FGF8, FGF9, FGFR1, FGFR1OP2, FGFR2, FGFR4,
FGFRL1, FGGY, FH, FHAD1, FHDC1, FHIP1A, FHIP1B, FHIT, FHL2, FHOD1, FIBCD1, FIBP, FICD, FIG4, FIGN, FIGNL1, FILIP1L, FIMP1, FIP1L1, FIRRM, FIS1, FITM2, FJX1, FKBP10, FKBP11,
FKBP14, FKBP15, FKBP1A, FKBP2, FKBP3, FKBP4, FKBP5, FKBP7, FKBP8, FKBP9, FKBPL, FKTN, FLAD1, FLCN, FLII, FLNA, FLOT1, FLT3, FLT3LG, FLVCR1, FLVCR2, FLYWCH1, FLYWCH2, FMC1, FMN1,
FMNL1, FMNL2, FMNL3, FMO1, FMO4, FMO5, FMR1, FN1, FN3K, FN3KRP, FNBP1, FNBP1L, FNBP4, FNDC1, FNDC3A, FNDC3B, FNDC8, FNIP1, FNTA, FNTB, FOCAD, FOLR1, FOLR2, FOLR3, FOS,
FOSB, FOSL1, FOSL2, FOXA1, FOXA3, FOXD1, FOXD3, FOXF1, FOXH1, FOXJ2, FOXJ3, FOXK1, FOXK2, FOXL1, FOXL2, FOXL2NB, FOXM1, FOXN2, FOXO1, FOXO3, FOXO4, FOXO6, FOXP1, FOXP2, FOXP3,
FOXP4, FOXRED1, FOXRED2, FPGS, FPGT, FPR1, FRA10AC1, FRAS1, FRAT1, FRAT2, FREM1, FREM2, FRG1, FRMD1, FRMD3, FRMD4B, FRMD5, FRMD6, FRMD8, FRRS1, FRS2, FRS3, FRY, FRYL, FSAF1,
FSBP, FSD1, FSD1L, FSIP1, FST, FSTL3, FSTL5, FTCD, FTCDNL1, FTH1, FTL, FTO, FTSJ1, FTSJ3, FUBP1, FUBP3, FUCA1, FUCA2, FUNDC1, FUNDC2, FUOM, FURIN, FUS, FUT1, FUT8,
FUT9, FUZ, FXN, FXR1, FXR2, FXYD1, FXYD4, FXYD5, FYCO1, FYN, FYRD1, FYTTD1, FZD1, FZD2, FZD3, FZD4, FZD5, FZD7, FZD8, FZD9, FZR1, G0S2, G2E3, G3BP1, G3BP2,
G6PC1, G6PC3, G6PD, GAA, GAB1, GAB2, GAB3, GABARAP, GABARAPL1, GABARAPL2, GABBR1, GABBR2, GABPA, GABPB1, GABPB2, GABRA5, GABRP, GABRR1, GAD1, GADD45A, GADD45B, GADD45G, GADD45GIP1, GAK, GAL3ST1,
GALC, GALE, GALK1, GALK2, GALM, GALNS, GALNT10, GALNT11, GALNT12, GALNT14, GALNT17, GALNT18, GALNT2, GALNT3, GALNT4, GALNT5, GALNT6, GALNT7, GALR2, GALT, GAMT, GAN, GANAB, GANC, GAPDH,
GAPDHS, GAPVD1, GAR1, GAREM1, GARIN5A, GARNL3, GARRE1, GARS1, GART, GAS1, GAS2, GAS2L1, GAS2L3, GATA3, GATAD1, GATAD2A, GATAD2B, GATB, GATC, GATD1, GATD3B, GATM, GBA1, GBA2, GBF1,
GBX2, GCA, GCAT, GCC1, GCC2, GCDH, GCFC2, GCH1, GCHFR, GCK, GCLC, GCLM, GCN1, GCNT1, GCSH, GDA, GDAP1, GDAP2, GDE1, GDF1, GDF11, GDF15, GDF5, GDF7, GDF9,
GDI2, GDPD1, GDPD3, GDPD5, GDPGP1, GEM, GEMIN2, GEMIN4, GEMIN5, GEMIN6, GEMIN7, GEMIN8, GEN1, GET1, GET3, GET4, GFER, GFI1B, GFM1, GFM2, GFOD1, GFOD2, GFPT1, GFRA1, GFRA3,
GFUS, GGA1, GGA2, GGA3, GGACT, GGCT, GGCX, GGH, GGPS1, GGT1, GGT6, GHDC, GHITM, GHR, GID4, GID8, GIGYF2, GIMAP2, GIN1, GINM1, GINS1, GINS4, GIPC1, GIPC2, GIPR,
GIT1, GIT2, GJB3, GK, GK5, GLA, GLB1, GLB1L, GLCCI1, GLCE, GLE1, GLG1, GLI1, GLI2, GLI3, GLI4, GLIPR1L2, GLIPR2, GLIS3, GLMN, GLMP, GLO1, GLOD4, GLOD5, GLRA1,
GLRA3, GLRX2, GLRX3, GLRX5, GLS, GLS2, GLT8D1, GLT8D2, GLUD1, GLUL, GLYCTK, GLYR1, GMCL1, GMDS, GMEB1, GMEB2, GMFB, GMFG, GMIP, GMNN, GMPPA, GMPPB, GMPR, GMPR2, GMPS,
GNA12, GNA13, GNA15, GNAI2, GNAI3, GNAL, GNAO1, GNAS, GNAT1, GNAT2, GNAZ, GNB1, GNB1L, GNB2, GNB4, GNE, GNG3, GNG4, GNG5, GNGT1, GNL1, GNL2, GNL3, GNL3L, GNMT,
GNPAT, GNPDA1, GNPNAT1, GNPTG, GNS, GOLGA1, GOLGA2, GOLGA3, GOLGA4, GOLGA5, GOLGA6L2, GOLGA7, GOLGA7B, GOLGA8A, GOLGA8B, GOLGB1, GOLIM4, GOLPH3, GOLPH3L, GOLT1A, GOLT1B, GON4L, GON7, GOPC, GORAB,
GORASP1, GORASP2, GOSR1, GOSR2, GOT1, GOT2, GP6, GP9, GPAA1, GPALPP1, GPAM, GPANK1, GPAT3, GPAT4, GPATCH11, GPATCH2, GPATCH2L, GPATCH3, GPATCH4, GPATCH8, GPBP1, GPBP1L1, GPC2, GPCPD1, GPD1,
GPD1L, GPD2, GPER1, GPHN, GPHRA, GPHRB, GPI, GPKOW, GPLD1, GPN1, GPN2, GPN3, GPNMB, GPR101, GPR107, GPR108, GPR135, GPR137, GPR137B, GPR137C, GPR143, GPR146, GPR148, GPR157, GPR158,
GPR160, GPR161, GPR176, GPR180, GPR19, GPR21, GPR3, GPR35, GPR37, GPR39, GPR63, GPR78, GPRASP3, GPRC5A, GPRC5B, GPRC5C, GPRIN1, GPS1, GPS2, GPSM2, GPSM3, GPT, GPT2, GPX1, GPX4,
GRAMD1A, GRAMD2B, GRAMD4, GRB2, GRB7, GREB1, GRHL1, GRHL2, GRHL3, GRHPR, GRID2, GRIN1, GRIN2A, GRIN2D, GRIP1, GRIPAP1, GRK1, GRK4, GRK5, GRK6, GRM2, GRM4, GRM7, GRN, GRPEL1,
GRPEL2, GRSF1, GRWD1, GSAP, GSDMA, GSDMD, GSE1, GSK3A, GSK3B, GSKIP, GSN, GSPT1, GSR, GSTA4, GSTCD, GSTK1, GSTM4, GSTO2, GSTP1, GSTZ1, GSX1, GTF2A1, GTF2A2, GTF2B, GTF2E1,
GTF2E2, GTF2F1, GTF2F2, GTF2H1, GTF2H3, GTF2H4, GTF2H5, GTF2I, GTF2IRD1, GTF3A, GTF3C1, GTF3C2, GTF3C3, GTF3C4, GTF3C5, GTF3C6, GTPBP1, GTPBP10, GTPBP2, GTPBP3, GTPBP4, GTPBP6, GTPBP8, GTSE1, GTSF1,
GTSF1L, GUCA1A, GUCA2A, GUCA2B, GUCD1, GUCY1A2, GUF1, GUK1, GULP1, GUSB, GVQW3, GXYLT1, GXYLT2, GYG1, GYPA, GYPB, GYPE, GYS1, GZF1, H1-10, H1-3, H1-4, H1-5, H2AC11, H2AC12,
H2AC20, H2AC21, H2AC25, H2AC4, H2AC6, H2AC7, H2AJ, H2AX, H2AZ1, H2AZ2, H2BC11, H2BC12, H2BC14, H2BC15, H2BC17, H2BC18, H2BC21, H2BC26, H2BC4, H2BC5, H2BC9, H3-3A, H3C1, H3C15, H4C1,
H6PD, HAAO, HABP4, HACD1, HACD2, HACD3, HACE1, HACL1, HACL2, HADH, HADHA, HADHB, HAGH, HAGHL, HAL, HAMP, HAPLN3, HAPSTR1, HARBI1, HARS1, HARS2, HAS1, HASPIN, HAT1, HAUS1,
HAUS2, HAUS3, HAUS4, HAUS5, HAUS6, HAUS7, HAUS8, HAVCR1, HAVCR2, HAX1, HBA1, HBE1, HBG2, HBP1, HBS1L, HCCS, HCFC1, HCFC1R1, HCFC2, HCN2, HCN3, HCST, HDAC1, HDAC10, HDAC11,
HDAC2, HDAC3, HDAC4, HDAC5, HDAC6, HDAC7, HDAC8, HDDC2, HDDC3, HDGF, HDGFL2, HDHD2, HDHD5, HDIP1, HDLBP, HEATR1, HEATR3, HEATR4, HEATR5A, HEATR5B, HEBP1, HEBP2, HECA, HECTD1, HECTD3,
HECTD4, HEG1, HELB, HELLS, HELQ, HELT, HELZ, HEMK1, HEMK2, HENMT1, HEPH, HERC1, HERC2, HERC3, HERC4, HERC5, HERPUD1, HERPUD2, HES1, HES2, HES4, HES5, HES6, HESX1, HEXA,
HEXB, HEXD, HEXIM1, HEXIM2, HEY1, HEY2, HEYL, HGD, HGF, HGH1, HGS, HGSNAT, HHLA1, HIBADH, HIBCH, HIC1, HID1, HIF1A, HIF1AN, HIGD1A, HIGD2A, HIGD2B, HIKESHI, HILPDA, HINFP,
HINT1, HINT2, HINT3, HIP1, HIPK1, HIPK2, HIRA, HIRIP3, HIVEP1, HIVEP3, HJURP, HJV, HK2, HLA-DMA, HLCS, HLF, HLTF, HM13, HMBOX1, HMBS, HMCES, HMCN1, HMG20A, HMG20B, HMGA1,
HMGA2, HMGB1, HMGB2, HMGB3, HMGCL, HMGCLL1, HMGCR, HMGCS1, HMGN1, HMGN2, HMGN3, HMGN4, HMGN5, HMGXB3, HMMR, HMOX1, HMOX2, HMSD, HNF1A, HNF4G, HNMT, HNRNPA0, HNRNPA1, HNRNPA2B1, HNRNPA3,
HNRNPAB, HNRNPC, HNRNPD, HNRNPDL, HNRNPF, HNRNPH1, HNRNPH2, HNRNPH3, HNRNPK, HNRNPL, HNRNPLL, HNRNPM, HNRNPR, HNRNPU, HNRNPUL1, HNRNPUL2, HNRNPUL2-BSCL2, HOGA1, HOMER1, HOMER2, HOMEZ, HOOK1, HOOK2, HOOK3, HOPX,
HOXA1, HOXA10, HOXA2, HOXA4, HOXA5, HOXA6, HOXA7, HOXA9, HOXB3, HOXB4, HOXB7, HOXB9, HOXC13, HOXC5, HOXC6, HOXC9, HOXD1, HOXD10, HOXD12, HOXD3, HOXD4, HP, HP1BP3, HPCAL1, HPF1,
HPGD, HPN, HPS1, HPS3, HPS4, HPS5, HPS6, HPSE, HRAS, HRC, HRCT1, HRH1, HRH2, HRH3, HRK, HROB, HS1BP3, HS2ST1, HS3ST3A1, HS3ST3B1, HSBP1, HSBP1L1, HSCB, HSD11B1L, HSD11B2,
HSD17B10, HSD17B11, HSD17B12, HSD17B14, HSD17B2, HSD17B4, HSD17B6, HSD17B7, HSD17B8, HSD3B7, HSDL1, HSDL2, HSF1, HSF2, HSF2BP, HSF4, HSP90AA1, HSP90AB1, HSP90B1, HSPA13, HSPA14, HSPA1A, HSPA1B, HSPA1L, HSPA2,
HSPA4, HSPA4L, HSPA5, HSPA8, HSPA9, HSPB1, HSPB6, HSPB9, HSPBAP1, HSPBP1, HSPD1, HSPE1, HSPE1-MOB4, HSPG2, HSPH1, HTATIP2, HTATSF1, HTD2, HTR1D, HTR1E, HTR5A, HTR7, HTRA2, HTT, HUS1,
HUWE1, HYAL2, HYAL3, HYCC1, HYCC2, HYDIN, HYI, HYKK, HYLS1, HYOU1, HYPK, IAH1, IARS1, IBA57, ICA1, ICA1L, ICAM1, ICAM2, ICAM3, ICAM5, ICE1, ICE2, ICMT, ID1, ID2,
ID3, IDE, IDH1, IDH2, IDH3A, IDH3B, IDH3G, IDI1, IDNK, IDS, IDUA, IER2, IER3, IER3IP1, IER5, IER5L, IFFO2, IFI16, IFI27L1, IFI30, IFI35, IFI44L, IFI6, IFIH1, IFIT2,
IFIT5, IFITM2, IFNAR1, IFNAR2, IFNGR1, IFRD1, IFRD2, IFT122, IFT140, IFT172, IFT20, IFT25, IFT27, IFT38, IFT43, IFT46, IFT52, IFT54, IFT56, IFT57, IFT70A, IFT70B, IFT74, IFT80, IFT81,
IFT88, IFTAP, IGBP1, IGDCC4, IGF1R, IGF2BP1, IGF2BP3, IGF2R, IGFALS, IGFBP1, IGFBP5, IGFBP6, IGFLR1, IGHE, IGHJ3, IGHJ4, IGHJ5, IGHJ6, IGHMBP2, IGHV1-3, IGHV1-46, IGHV3-35, IGHV3-38, IGKV2D-40, IGLV1-51,
IGSF11, IGSF3, IGSF9, IGSF9B, IK, IKBIP, IKBKB, IKBKE, IKBKG, IKZF2, IKZF3, IKZF4, IKZF5, IL10RA, IL10RB, IL11RA, IL12A, IL13RA1, IL15RA, IL17RA, IL17RB, IL17RC, IL17REL, IL18BP, IL18R1,
IL1R1, IL1R2, IL1RAP, IL1RN, IL21R, IL23A, IL23R, IL24, IL32, IL34, IL36RN, IL40, IL4I1, IL4R, IL5, IL5RA, IL6R, IL6ST, ILDR1, ILF2, ILF3, ILK, IMMP1L, IMMP2L, IMMT,
IMP3, IMP4, IMPA1, IMPA2, IMPACT, IMPDH1, IMPDH2, IMPG1, INAFM1, INAFM2, INAVA, INCA1, INCENP, INF2, ING1, ING2, ING3, ING4, ING5, INHA, INHBE, INIP, INKA1, INKA2, INO80,
INO80B, INO80B-WBP1, INO80C, INO80D, INO80E, INPP4A, INPP5A, INPP5B, INPP5D, INPP5F, INPP5K, INPPL1, INSIG1, INSIG2, INSM2, INSR, INSYN2A, INTS1, INTS10, INTS11, INTS12, INTS13, INTS14, INTS15, INTS2,
INTS3, INTS4, INTS5, INTS6, INTS6L, INTS7, INTS8, INTS9, INTU, INVS, IP6K1, IP6K2, IPMK, IPO11, IPO13, IPO4, IPO5, IPO7, IPO8, IPO9, IPPK, IQANK1, IQCB1, IQCC, IQCE,
IQCH, IQCK, IQGAP1, IQGAP2, IQGAP3, IQSEC1, IQUB, IRAK1BP1, IRAK4, IREB2, IRF1, IRF2, IRF2BP1, IRF2BP2, IRF2BPL, IRF3, IRF6, IRF7, IRF8, IRF9, IRGQ, IRS1, IRS2, IRX5, ISCA1,
ISCA2, ISCU, ISG15, ISG20, ISG20L2, ISL2, ISLR2, ISM2, ISOC1, ISOC2, IST1, ISY1, ISYNA1, ITCH, ITFG1, ITFG2, ITGA3, ITGA6, ITGA7, ITGAE, ITGAV, ITGB1, ITGB1BP1, ITGB2, ITGB3BP,
ITGB4, ITGB5, ITGB8, ITIH3, ITIH4, ITK, ITM2A, ITPK1, ITPKA, ITPKC, ITPR1, ITPR2, ITPRID2, ITPRIP, ITSN1, ITSN2, IVD, IVNS1ABP, IWS1, IZUMO1, IZUMO1R, IZUMO2, IZUMO4, JADE1, JADE2,
JADE3, JAG1, JAG2, JAK2, JAK3, JAM3, JARID2, JDP2, JKAMP, JMJD1C, JMJD4, JMJD6, JMJD8, JMY, JOSD1, JOSD2, JPH1, JPH2, JPT1, JPT2, JRKL, JSRP1, JTB, JUN, JUNB,
JUND, JUP, KANK2, KANSL1, KANSL1L, KANSL2, KANSL3, KANTR, KARS1, KAT14, KAT2A, KAT2B, KAT5, KAT6A, KAT6B, KAT7, KAT8, KATNA1, KATNB1, KATNBL1, KATNIP, KAZALD1, KAZN, KBTBD2, KBTBD3,
KBTBD4, KBTBD6, KBTBD7, KBTBD8, KCMF1, KCNAB1, KCNAB2, KCNAB3, KCNB1, KCNC1, KCNC3, KCNC4, KCND3, KCNF1, KCNG1, KCNG3, KCNH1, KCNH2, KCNH4, KCNH5, KCNH6, KCNH8, KCNIP2, KCNJ11, KCNJ12,
KCNJ3, KCNK1, KCNK12, KCNK13, KCNK15, KCNK5, KCNK6, KCNMB4, KCNN3, KCNN4, KCNQ2, KCNQ4, KCNS1, KCNS2, KCNT1, KCP, KCTD1, KCTD10, KCTD11, KCTD13, KCTD14, KCTD15, KCTD16, KCTD2, KCTD20,
KCTD21, KCTD3, KCTD5, KCTD7, KCTD9, KDELR2, KDF1, KDM1A, KDM1B, KDM2A, KDM2B, KDM3A, KDM4A, KDM4B, KDM4C, KDM4D, KDM5A, KDM5B, KDM5C, KDM6A, KDM6B, KDM7A, KDM8, KDSR, KEAP1,
KGD4, KHDC4, KHDRBS1, KHDRBS3, KHK, KHSRP, KIAA0040, KIAA0232, KIAA0319, KIAA0319L, KIAA0408, KIAA0513, KIAA0586, KIAA0753, KIAA0825, KIAA1143, KIAA1191, KIAA1217, KIAA1328, KIAA1586, KIAA1671, KIAA1958, KIAA2013, KICS2, KIDINS220,
KIF11, KIF13A, KIF13B, KIF14, KIF15, KIF16B, KIF17, KIF18A, KIF18B, KIF1B, KIF1C, KIF20A, KIF20B, KIF21A, KIF22, KIF23, KIF26A, KIF26B, KIF27, KIF2A, KIF2C, KIF3A, KIF3B, KIF3C, KIF4A,
KIF5B, KIF5C, KIF6, KIF9, KIFAP3, KIFBP, KIFC1, KIFC2, KIFC3, KIN, KIZ, KLC1, KLC2, KLC3, KLC4, KLF1, KLF10, KLF11, KLF13, KLF15, KLF16, KLF2, KLF3, KLF4, KLF5,
KLF6, KLF7, KLF9, KLHDC1, KLHDC10, KLHDC2, KLHDC3, KLHDC4, KLHDC7A, KLHDC8B, KLHDC9, KLHL11, KLHL12, KLHL17, KLHL18, KLHL20, KLHL21, KLHL22, KLHL23, KLHL24, KLHL26, KLHL27, KLHL28, KLHL32, KLHL35,
KLHL36, KLHL38, KLHL42, KLHL7, KLHL8, KLHL9, KLK10, KLK2, KLK6, KLK8, KLLN, KLRC2, KLRG1, KLRG2, KMT2A, KMT2B, KMT2C, KMT2D, KMT2E, KMT5A, KMT5B, KMT5C, KNDC1, KNL1, KNOP1,
KNTC1, KPNA1, KPNA2, KPNA3, KPNA4, KPNA5, KPNA6, KPNA7, KPNB1, KPTN, KRABD2, KRABD3, KRAS, KRCC1, KREMEN1, KREMEN2, KRI1, KRIT1, KRR1, KRT10, KRT13, KRT15, KRT18, KRT19, KRT23,
KRT27, KRT4, KRT7, KRT8, KRT80, KRTAP1-3, KRTAP10-4, KRTAP19-1, KRTAP5-10, KRTAP5-11, KRTAP5-2, KRTAP5-7, KRTCAP2, KRTCAP3, KSR1, KSR2, KTI12, KTN1, KXD1, KYAT1, KYAT3, KYNU, L2HGDH, L3HYPDH, L3MBTL1,
L3MBTL2, LACTB, LACTB2, LAD1, LAGE3, LAMA3, LAMA5, LAMB1, LAMB2, LAMB3, LAMC2, LAMP1, LAMP2, LAMP5, LAMTOR1, LAMTOR2, LAMTOR3, LAMTOR4, LAMTOR5, LANCL2, LAP3, LAPTM4A, LAPTM4B, LARGE1, LARP1,
LARP1B, LARP4, LARP4B, LARP7, LARS1, LARS2, LAS1L, LASP1, LATS1, LATS2, LBHD1, LBR, LBX2, LCA5, LCA5L, LCK, LCLAT1, LCMT1, LCMT2, LCN8, LCNL1, LCOR, LCORL, LCP1, LDAF1,
LDAH, LDB1, LDHA, LDHB, LDHD, LDLR, LDLRAD4, LDLRAP1, LEF1, LEKR1, LEMD1, LEMD2, LEMD3, LENG1, LENG8, LEO1, LEPR, LEPROT, LEPROTL1, LETM1, LETM2, LETMD1, LFNG, LGALS3, LGALS3BP,
LGALS8, LGI1, LGI3, LGMN, LGR4, LHB, LHFPL1, LHFPL4, LHFPL5, LHPP, LHX1, LHX2, LHX4, LHX6, LIAS, LIAT1, LIG1, LIG3, LIG4, LILRB1, LIMA1, LIMD1, LIMK2, LIMS1, LIMS2,
LIN28A, LIN28B, LIN37, LIN52, LIN54, LIN7B, LIN7C, LIN9, LINGO1, LINS1, LIPA, LIPC, LIPG, LIPT1, LIPT2, LITAF, LIX1L, LLGL1, LLGL2, LLPH, LMAN1, LMAN1L, LMAN2, LMAN2L, LMBR1,
LMBR1L, LMBRD1, LMBRD2, LMCD1, LMF1, LMF2, LMLN, LMNA, LMNB1, LMNB2, LMNTD2, LMO2, LMO4, LMO7, LMTK2, LMTK3, LNP1, LNPEP, LNPK, LNX1, LNX2, LOC102723971, LOC102724159, LOC112694756, LOC114841037,
LOC400499, LOC402624, LOC441493, LOC645967, LOC730098, LONP1, LONP2, LONRF2, LONRF3, LOXL3, LOXL4, LPAR2, LPCAT2, LPCAT3, LPCAT4, LPIN1, LPIN2, LPIN3, LPP, LPXN, LRATD2, LRBA, LRCH1, LRCH3, LRCH4,
LRFN2, LRFN4, LRFN5, LRGUK, LRIF1, LRIG1, LRIG2, LRIG3, LRP1, LRP10, LRP11, LRP12, LRP2, LRP2BP, LRP3, LRP6, LRP8, LRPPRC, LRR1, LRRC1, LRRC14, LRRC14B, LRRC20, LRRC23, LRRC24,
LRRC26, LRRC27, LRRC28, LRRC32, LRRC34, LRRC37A3, LRRC37B, LRRC40, LRRC41, LRRC42, LRRC45, LRRC46, LRRC47, LRRC49, LRRC56, LRRC57, LRRC58, LRRC59, LRRC61, LRRC71, LRRC73, LRRC74B, LRRC8A, LRRC8B, LRRC8D,
LRRC8E, LRRCC1, LRRD1, LRRFIP1, LRRFIP2, LRRIQ3, LRRK1, LRSAM1, LRTM2, LRTOMT, LRWD1, LSG1, LSM1, LSM10, LSM11, LSM12, LSM14A, LSM14B, LSM2, LSM3, LSM4, LSM5, LSM7, LSM8, LSR,
LSS, LTA4H, LTAP1, LTBP1, LTBP3, LTBP4, LTBR, LTF, LTN1, LTO1, LTV1, LUC7L, LUC7L2, LUC7L3, LUZP1, LXN, LY6D, LY6E, LY6G6E, LY9, LYAR, LYL1, LYN, LYPD3, LYPD5,
LYPD6, LYPD6B, LYPLA1, LYPLA2, LYPLAL1, LYRM1, LYRM2, LYRM4, LYRM7, LYSET, LYSMD1, LYSMD2, LYSMD3, LYSMD4, LYST, LZIC, LZTFL1, LZTR1, LZTS2, LZTS3, M6PR, MAB21L3, MAB21L4, MACC1, MACF1,
MACIR, MACO1, MACROD1, MACROD2, MAD1L1, MAD2L1, MAD2L1BP, MAD2L2, MADCAM1, MADD, MAEA, MAF, MAF1, MAFA, MAFB, MAFF, MAFG, MAFK, MAG, MAGEA12, MAGED1, MAGED2, MAGEF1, MAGEH1, MAGI1,
MAGI3, MAGOH, MAGOHB, MAGT1, MAIP1, MAK, MAK16, MALL, MALSU1, MALT1, MAMDC4, MAML1, MAML3, MAMSTR, MAN1A1, MAN1A2, MAN1B1, MAN1C1, MAN2A1, MAN2A2, MAN2B2, MAN2C1, MANBAL, MANEAL, MANF,
MANSC1, MAOA, MAP1A, MAP1LC3B, MAP1S, MAP2K1, MAP2K2, MAP2K3, MAP2K4, MAP2K5, MAP2K7, MAP3K1, MAP3K10, MAP3K11, MAP3K12, MAP3K13, MAP3K14, MAP3K2, MAP3K3, MAP3K4, MAP3K5, MAP3K6, MAP3K7, MAP3K8, MAP3K9,
MAP4, MAP4K1, MAP4K2, MAP4K3, MAP4K4, MAP4K5, MAP6D1, MAP7, MAP7D1, MAP9, MAPDA, MAPK1, MAPK10, MAPK11, MAPK12, MAPK15, MAPK1IP1L, MAPK3, MAPK6, MAPK7, MAPK8, MAPK8IP2, MAPK8IP3, MAPK9, MAPKAP1,
MAPKAPK2, MAPKAPK3, MAPKAPK5, MAPKBP1, MAPRE1, MAPRE2, MAPRE3, MAPT, MARCHF10, MARCHF2, MARCHF3, MARCHF4, MARCHF5, MARCHF6, MARCHF7, MARCHF8, MARCHF9, MARCKS, MARF1, MARK2, MARK3, MARK4, MARS1, MARS2, MARVELD1,
MARVELD2, MARVELD3, MASP2, MAST1, MAST2, MAST4, MASTL, MAT1A, MAT2A, MAT2B, MATCAP1, MATCAP2, MATK, MATN1, MATR3, MAU2, MAVS, MAX, MAZ, MB21D2, MBD1, MBD2, MBD3, MBD3L1, MBD4,
MBD5, MBD6, MBIP, MBLAC2, MBNL1, MBNL2, MBOAT1, MBOAT2, MBOAT7, MBP, MBTD1, MBTPS1, MBTPS2, MC5R, MCAT, MCC, MCCC1, MCCC2, MCEE, MCF2L, MCFD2, MCIDAS, MCL1, MCM10, MCM2,
MCM3, MCM3AP, MCM4, MCM5, MCM6, MCM7, MCM8, MCM9, MCMBP, MCMDC2, MCOLN1, MCOLN2, MCPH1, MCRIP1, MCRIP2, MCRS1, MCTP2, MCTS1, MCUB, MCUR1, MDC1, MDGA1, MDH1, MDH1B, MDH2,
MDK, MDM2, MDM4, MDN1, MDP1, MDS2, ME1, ME2, MEA1, MEAF6, MEAK7, MECOM, MECP2, MECR, MED1, MED10, MED11, MED12, MED12L, MED13, MED14, MED15, MED16, MED17, MED18,
MED19, MED20, MED21, MED22, MED23, MED24, MED25, MED26, MED27, MED28, MED29, MED30, MED31, MED4, MED6, MED7, MED8, MED9, MEF2A, MEF2B, MEF2C, MEF2D, MEGF6, MEGF8, MEGF9,
MEIOB, MEIS1, MEIS2, MEIS3, MELK, MELTF, MEMO1, MEN1, MEPCE, MESD, MEST, MET, METAP1, METAP1D, METAP2, METRN, METRNL, METTL1, METTL13, METTL14, METTL15, METTL16, METTL17, METTL18, METTL21A,
METTL21C, METTL22, METTL23, METTL25, METTL25B, METTL26, METTL27, METTL2A, METTL2B, METTL3, METTL4, METTL5, METTL6, METTL8, METTL9, MEX3A, MEX3B, MEX3C, MEX3D, MFAP1, MFAP3, MFAP3L, MFF, MFGE8, MFN1,
MFN2, MFSD1, MFSD11, MFSD12, MFSD2A, MFSD8, MGA, MGAT1, MGAT2, MGAT4A, MGAT4B, MGAT5, MGLL, MGME1, MGMT, MGRN1, MGST1, MGST2, MGST3, MIA2, MIA3, MIB1, MIB2, MICAL1, MICAL2,
MICAL3, MICALL2, MICB, MICOS10, MICOS10-NBL1, MICOS13, MICU1, MICU2, MID1IP1, MID2, MIDEAS, MIDN, MIEF1, MIEF2, MIEN1, MIER1, MIER2, MIF, MIF4GD, MIGA1, MIGA2, MIIP, MIMS1, MINAR1, MINDY1,
MINDY2, MINDY4, MINK1, MINPP1, MIOS, MIOX, MIPEP, MIPOL1, MIR1915HG, MIS12, MIS18A, MIS18BP1, MISFA, MISO1, MISP, MITD1, MITF, MIX23, MKI67, MKKS, MKLN1, MKNK1, MKNK2, MKRN1, MKRN2,
MKRN3, MKS1, MLEC, MLF1, MLF2, MLH1, MLH3, MLIP, MLKL, MLLT1, MLLT10, MLLT11, MLLT3, MLLT6, MLPH, MLST8, MLX, MLXIP, MLYCD, MMAA, MMAB, MMACHC, MMADHC, MME, MMEL1,
MMP11, MMP15, MMP16, MMP25, MMRN2, MMS19, MMS22L, MMUT, MNAT1, MND1, MNMIP1, MNS1, MNT, MNX1, MOAP1, MOB1A, MOB3A, MOB3C, MOB4, MOCOS, MOCS2, MOCS3, MOGS, MOK, MON1A,
MON1B, MON2, MORC1, MORC2, MORC3, MORF4L1, MORF4L2, MORN1, MORN2, MORN3, MORN4, MORN5, MOSMO, MOSPD1, MOSPD2, MOSPD3, MOV10, MOV10L1, MPC1, MPC2, MPDU1, MPG, MPHOSPH10, MPHOSPH6, MPHOSPH8,
MPHOSPH9, MPI, MPIG6B, MPLKIP, MPND, MPP1, MPP7, MPPE1, MPRIP, MPST, MPV17, MPV17L2, MPZL2, MPZL3, MRE11, MRFAP1, MRFAP1L1, MRGBP, MRI1, MRM1, MRM2, MRM3, MRNIP, MROH1, MROH5,
MROH6, MROH8, MRPL1, MRPL10, MRPL11, MRPL12, MRPL13, MRPL14, MRPL15, MRPL16, MRPL17, MRPL18, MRPL19, MRPL2, MRPL20, MRPL21, MRPL22, MRPL24, MRPL27, MRPL28, MRPL3, MRPL30, MRPL32, MRPL33, MRPL34,
MRPL35, MRPL36, MRPL37, MRPL38, MRPL39, MRPL4, MRPL40, MRPL41, MRPL42, MRPL43, MRPL44, MRPL45, MRPL46, MRPL47, MRPL49, MRPL50, MRPL51, MRPL52, MRPL53, MRPL54, MRPL55, MRPL57, MRPL58, MRPL9, MRPS10,
MRPS11, MRPS12, MRPS14, MRPS15, MRPS16, MRPS17, MRPS18A, MRPS18B, MRPS18C, MRPS2, MRPS21, MRPS22, MRPS23, MRPS24, MRPS25, MRPS26, MRPS27, MRPS28, MRPS30, MRPS31, MRPS33, MRPS34, MRPS35, MRPS5, MRPS6,
MRPS7, MRPS9, MRRF, MRS2, MRTFA, MRTFB, MRTO4, MS4A6A, MSANTD2, MSANTD3, MSANTD4, MSH2, MSH3, MSH5, MSH6, MSI2, MSL1, MSL2, MSMO1, MSMP, MSN, MSR1, MSRA, MSRB1, MSRB2,
MST1, MST1R, MSTO1, MSX2, MT1G, MT1X, MT2A, MTA2, MTA3, MTAP, MTARC2, MTBP, MTCH1, MTCH2, MTCL1, MTCL2, MTCP1, MTDH, MTERF1, MTERF2, MTERF3, MTERF4, MTF1, MTF2, MTFMT
